Organism: Homo sapiens
Source: Probes & Drugs

Targets (4):
- HCN1 (hyperpolarization activated cyclic nucleotide gated potassium channel 1): antagonist; biochemical pActivity 5.9
- HCN3 (hyperpolarization activated cyclic nucleotide gated potassium channel 3): antagonist; biochemical pActivity 6.0
- HCN4 (hyperpolarization activated cyclic nucleotide gated potassium channel 4): antagonist; biochemical pActivity 6.0
- HCN2 (hyperpolarization activated cyclic nucleotide gated potassium and sodium channel 2): antagonist; biochemical pActivity 5.1

Compound: cilobradine
